# Parathyroid carcinoma

Organism: Homo sapiens
Source: Enrichr library Rare Diseases AutoRIF ARCHS4 Predictions
Set type: genes associated with a disease
Resource: https://amp.pharm.mssm.edu/geneshot/

Genes (200):
RAD23B, MAPKAPK2, MYO1E, DDX54, SDF4, PTBP1, KHSRP, NACC1, IRAK1, ADIPOR2, CANT1, MAFG, PPIF, PSMD3, POM121, CPSF7, SND1, XAB2, MYO1C, MOGS, CHMP4B, ATP13A3, CNOT3, FBXL19, SF1,
HMGXB3, SLC4A2, KHNYN, ARFGEF2, NOMO1, SLC39A7, RAB5C, PCNX3, FBRS, OGFR, SART1, SMG5, CAPNS1, SUPT6H, RANGAP1, SBF1, SUPT5H, DCAF15, UBE2Z, PNPLA6, RAVER1, PRRC2A, CERS2, PHRF1, TMEM63B,
GANAB, LMNB2, SEPTIN9, FLNA, GNB2, GAK, EIF4H, USP19, PACSIN2, PES1, HDLBP, CCAR2, CNOT1, TRIP10, KDM5C, ABCC1, CAPN15, GRINA, TRAF7, PLXNB2, HDGF, PIP5K1A, MGAT1, TRRAP, SEC61A1,
TRIP12, ANAPC2, CLUH, ATXN7L3, ATAD3A, GTF3C1, STRN4, TAOK2, GALNT2, PTPN23, TRIM25, TMBIM1, INTS1, DNM2, HTT, ATP1A1, SENP3, NOP9, FAM120A, UPF1, NUCB1, ATXN2L, HUWE1, CARM1, RAB35,
ZFP91, ISY1-RAB43, MYH9, PRPF8, SCAF1, PLCB3, P4HB, FURIN, TBC1D9B, DHX38, PPP6R1, PLEKHM2, TLN1, APH1A, SZRD1, NFE2L1, KLF16, TICAM1, EIF3B, ACIN1, ZNF598, EIF4G1, MINK1, NIBAN2, BAG6,
SRRT, SBNO2, PRPF19, NELFB, NPLOC4, HIRA, NCOR2, UBTF, PRKCSH, RPTOR, RPS6KA4, ANKRD52, UBE3C, SRCAP, YKT6, NDST1, LASP1, HNRNPL, MGAT4B, DHX37, FLII, SURF4, CLPTM1, MYO9B, U2AF2,
TRAPPC10, LONP1, MLEC, REXO1, HCFC1, INPPL1, CMTR1, AKT1S1, CALR, AKT1, INCENP, AP3D1, CHERP, PKM, SLC27A4, TRIM28, SEC16A, UBR4, BLTP2, CCDC71, MYBBP1A, ABCD1, SNX9, GCN1, PIEZO1,
INF2, ZNF865, HNRNPUL1, ETF1, WDR1, ZDHHC5, EEF2, TATDN2, GATAD2A, MAFK, DLST, LRRC59, LAMP1, ZC3H7B, CHPF2, RAPGEF1, CENPB, RRBP1, TNIP1, CLCN7, ERF, TMEM259, NFKB2, SMARCD2, ACTN4
